GO term: VCP-NPL4-UFD1 AAA ATPase complex
Species: Xenopus tropicalis
Database: Gene Ontology annotations
Description: A multiprotein ATPase complex required for the efficient dislocation of ER-lumenal degradation substrates, and their subsequent proteolysis by the proteasome. In budding yeast, this complex includes Cdc48p, Npl4p and Ufd1p proteins. In mammals, this complex includes a hexamer of VCP/p97 (a cytosolic ATPase) and trimers of each of its cofactors UFD1L and NPL4 (NPLOC4) (e.g. a 6:3:3 stoichiometry).
Identifier: GO:0034098
Synonyms: p97-Ufd1-Npl4 complex
Parent terms: is a membrane protein complex; is a endoplasmic reticulum protein-containing complex; part of endoplasmic reticulum membrane
Aspect: cellular component
Evidence codes: IBA biological aspect of ancestor; IEA electronic annotation

Genes annotated directly (4):
- afg2b (AFG2 AAA ATPase homolog B): part of, IBA
- rnf125 (ring finger protein 125, E3 ubiquitin protein ligase): part of, IBA
- ufd1 (ubiquitin recognition factor in ER associated degradation 1): part of, IEA; IBA
- vcp (valosin containing protein): part of, IBA
